DDX21
Homo sapiens, miEAA, miRTarBase mature

microRNAs (43):
hsa-miR-95-5p, hsa-miR-383-5p, hsa-miR-548j-3p, hsa-miR-193b-3p, hsa-miR-548x-3p, hsa-miR-100-5p, hsa-miR-548aj-3p, hsa-miR-331-3p, hsa-miR-548aq-3p, hsa-miR-4502, hsa-miR-2681-5p, hsa-miR-1245b-3p, hsa-miR-877-3p, hsa-miR-548ar-3p, hsa-miR-3185, hsa-miR-548f-3p, hsa-miR-548ae-3p, hsa-miR-802, hsa-miR-1252-3p, hsa-miR-5590-3p, hsa-miR-34a-5p, hsa-miR-580-5p, hsa-miR-548ao-5p, hsa-let-7b-5p, hsa-miR-3908,
hsa-miR-29c-3p, hsa-miR-16-5p, hsa-miR-548am-3p, hsa-miR-548e-3p, hsa-miR-548az-3p, hsa-miR-548at-5p, hsa-miR-186-5p, hsa-miR-548a-3p, hsa-miR-526b-5p, hsa-miR-340-5p, hsa-miR-561-3p, hsa-miR-4772-5p, hsa-miR-222-3p, hsa-miR-423-5p, hsa-miR-548ah-3p, hsa-miR-3646, hsa-miR-142-5p, hsa-miR-548ax
